microRNA set: saccharopine dehydrogenase (NADP+, L-lysine-forming) activity (GO:0047130)
Species: Homo sapiens
Database: miEAA, GO Annotations indirect mature

microRNAs (2):
hsa-miR-591, hsa-miR-653-5p
